Organism: Homo sapiens
Source: MSigDB 2026.2.Hs, Human Phenotype Ontology

Members (37):
- ACSL4 (acyl-CoA synthetase long chain family member 4)
- ADAMTS13 (ADAM metallopeptidase with thrombospondin type 1 motif 13)
- AMMECR1 (AMMECR nuclear protein 1)
- APOA1 (apolipoprotein A1)
- BRCA2 (BRCA2 DNA repair associated)
- CFHR5 (complement factor H related 5)
- CLCN5 (Cl-/H+ antiporter 5)
- CLDN16 (claudin 16)
- COL4A3 (collagen type IV alpha 3 chain)
- COL4A4 (collagen type IV alpha 4 chain)
- COL4A5 (collagen type IV alpha 5 chain)
- CTNS (cystinosin, lysosomal cystine transporter)
- CTR9 (CTR9 component of Paf1/RNA polymerase II complex)
- CUBN (cubilin)
- DIS3L2 (DIS3 like 3'-5' exoribonuclease 2)
- F2 (coagulation factor II, thrombin)
- FN1 (fibronectin 1)
- GPC3 (glypican 3)
- H19 (H19 imprinted maternally expressed transcript)
- INF2 (inverted formin 2)
- KCNE5 (potassium voltage-gated channel subfamily E regulatory subunit 5)
- LMNB2 (lamin B2)
- LMX1B (LIM homeobox transcription factor 1 beta)
- LPIN2 (lipin 2)
- NOS1AP (nitric oxide synthase 1 adaptor protein)
- NUP85 (nucleoporin 85)
- OAS2 (2'-5'-oligoadenylate synthetase 2)
- PAX2 (paired box 2)
- PBX1 (PBX homeobox 1)
- POU6F2 (POU class 6 homeobox 2)
- PRODH2 (proline dehydrogenase 2)
- REST (RE1 silencing transcription factor)
- SLC37A4 (solute carrier family 37 member 4)
- SMARCAL1 (SNF2 related chromatin remodeling annealing helicase 1)
- TRIM28 (tripartite motif containing 28)
- TRIP13 (thyroid hormone receptor interactor 13)
- WT1 (WT1 transcription factor)

Gene list: HP_MICROSCOPIC_HEMATURIA
Microscopic hematuria. Microscopic hematuria detected by dipstick or microscopic examination of the urine. [https://orcid.org/0009-0006-4530-3154]
Exact source: HP:0002907
